T-cell non-Hodgkin lymphoma
Drosophila melanogaster, Alliance of Genome Resources disease annotations

A non-Hodgkin lymphoma of T-cell lineage.

Identifier: DOID:0081312
Synonyms: T-Cell Lymphoma; T-Cell Lymphomas
Parent terms: is a non-Hodgkin lymphoma
Child terms with annotated genes: mature T-cell and NK-cell lymphoma (9); anaplastic large cell lymphoma (1); peripheral T-cell lymphoma (3); nasal type extranodal NK/T-cell lymphoma (6); T-cell acute lymphoblastic leukemia (18); acute biphenotypic leukemia (1)
Evidence codes: IEA electronic annotation

Associated genes (6):
- btl (breathless): implicated via orthology, IEA based on FGFR1 (Hsa)
- hop (hopscotch): implicated via orthology, IEA based on JAK3 (Hsa)
- htl (heartless): implicated via orthology, IEA based on FGFR1 (Hsa)
- Kdm2 (Lysine demethylase 2): implicated via orthology, IEA based on Kdm2b (Rno)
- p53 (p53): marker via orthology, IEA based on TP53 (Hsa)
- Set2 (SET domain containing 2): implicated via orthology, IEA based on SETD2 (Hsa)

Further genes annotated to more specific terms (27):
- ARY (Aldo-keto reductase on Y)
- Blimp-1 (Blimp-1)
- C15 (C15)
- CG10226 (uncharacterized protein)
- CG10863 (uncharacterized protein)
- CG9436 (uncharacterized protein)
- Cont (Contactin)
- FoxP (Forkhead box P)
- gpp (grappa)
- Gpxl (Glutathione peroxidase-like)
- HLH3B (Helix loop helix protein 3B)
- Jra (Jun-related antigen)
- Mdr49 (Multi drug resistance 49)
- Mdr50 (Multi drug resistance 50)
- Mdr65 (Multi drug resistance 65)
- Myb (Myb oncogene-like)
- N (Notch)
- nbs (nbs)
- Nup98-96 (Nucleoporin 98-96kD)
- Pvr (PDGF- and VEGF-receptor related)
- roq (roquin)
- RpL10 (Ribosomal protein L10)
- RpL11 (Ribosomal protein L11)
- RpL5 (Ribosomal protein L5)
- sima (similar)
- Sod2 (Superoxide dismutase 2 (Mn))
- zfh1 (Zn finger homeodomain 1)
